CGE_289, allen brain
Homo sapiens, Human Reference Atlas ASCT+B tables

Located in: gray matter of forebrain
Organ: allen brain
References: Siletti, Kimberly et al. 2022. "Transcriptomic diversity of cell types across the adult human brain." bioRxiv. https://doi.org/10.1101/2022.10.12.511898; https://doi.org/10.1101/2022.10.12.511898

Gene markers (3):
- AC133680.1
- AJ006995.3
- TAC3 (tachykinin precursor 3)
